Organism: Homo sapiens
Source: ChEA3, GTEx co-expression library
Content: the 300 genes whose expression follows the factor's most closely across GTEx samples

Co-expressed genes (300):
PLA2G12A, BACE1, MRPL50, ODR4, GRB10, BNIP3, UBA5, ARMCX3, PPP2R2D, PIGP, FAM222A, AKAP7, FICD, MTUS1, DCTN4, MPV17L, ZNF181, NKX2-2, TMTC4, LRRC8D, MISO1, DNAJB9, TECPR1, SHC2, THEM4,
TBC1D10A, POMGNT1, NUDT9, RWDD2A, EXD2, ANGEL1, ZNF708, LINC00940, ZNF302, THAP5, CUZD1, DIS3L, LIG4, LINC01829, GP2, RPH3AL, FAM221A, BHLHA15, PNLIPRP1, FAM47E, PACS2, KIRREL2, PEX5L, TJAP1, SPINK1,
R3HCC1, CEL, ERICH5, GPR62, METRNL, SRP14-DT, MEI4, KIAA1549, SLAIN1, SEC11C, ZFYVE16, PDX1, INS, ETFRF1, CELA3A, VAPB, SYNJ2, DNAJC12, FAHD2CP, OTUD6B-AS1, CDK18, FN3K, TMEM144, CPB1, MOG,
FANCL, GATM, APLP1, CTNNA3, RHOBTB3, SNHG33, CARNS1, PSTK, CTRB1, RNF144A, TTYH2, SLC4A4, CASTOR3P, PYCR2, MBNL2, INSR, ZNF664, MAG, LYRM2, ARV1, CPA1, SCTR, NKAIN2, CTRB2, SPSB4,
SYBU, KCNH8, NOMO1, ERMN, ZNF24, PSMD6, EBAG9, REG1A, EPB41L4B, ARPC2, CFTR, PRSS3, ABHD10, GPR37, UGT8, MSANTD4, TARS3, SLC25A43, RBPJL, SVIP, FRMD5, ATG4C, YIPF4, SGTA, LINC01445,
LINC00609, CNTNAP4, CPA2, TMEM198, WDR13, PLA2G1B, TMEM151A, KLF8, PNPT1, RHOXF1P1, MRPS14, SCRN3, HAPLN2, MVB12B, ERO1B, CNTN2, DSCAML1, KLK1, GCG, ACP1, PRSS1, PAIP2B, SIRT2, MNX1, ZNF271P,
ZNF37A, SEC62, SERPINI2, MOBP, CASD1, HBS1L, GJB1, SERTAD2, PLP1, PDIA2, CHADL, STK24, TBC1D30, IQGAP1, LINC01877, RAB35, PTF1A, MAPK7, ZNF510, DPYSL5, SLC2A11, TMEM163, LINC02532, TEX2, PRRG1,
CTRL, ZDHHC2, PLSCR3, CLCC1, CA14, RNF14, LINC01630, LANCL1, PACC1, SEC14L5, NR5A2, MAP7, CLIC1, SLC30A8, UMAD1, LHFPL5, DBNDD2, HDHD2, MNX1-AS2, HSD17B3-AS1, GCAT, NKX6-2, NOTCH2, EMC2, BDNF-AS,
ALG2, RAPGEF5, AGPAT4, LRRC63, SRPRB, ARF6, ECI2, MBP, JAKMIP3, PPP1R9A, SFXN4, PAQR4, MCFD2, SLC5A11, PRR18, CLDND1, DPY19L2P3, ZNF415, TBC1D12, FBXW12, FMNL2, FAIM, OCIAD1, TUBG2, UFM1,
KBTBD3, SARAF, SYCN, NIPA1, RARG, TMEM52, SPX, ONECUT1, ST18, ATPAF1, RBM48, MIR3936HG, ZNF98, CNP, ZCRB1, VASH1-AS1, LINC03122, LINC01285, CNDP1, PIGM, ANKRD46, VBP1, STAT6, CELA3B, LINC02226,
CLNS1A, TMEM278, KLHL32, SLC30A2, SPOCK3, IBTK, KLHDC10, CMTM5, MEG9, ACYP2, CMC2, CELP, CLDN10, CAPG, GAS2, CLPS, COLGALT2, AP3S2, AZIN1, PSEN2, RHOU, FBXW11, MICU2, SEL1L, IGSF11,
TATDN3, GLP1R, YIPF6, KIF6, LINC00639, JAG1, LINC01102, LYPLAL1, LTAP1, PAQR6, MYOF, RNF135, ASCC1, ZNF536, SPNS1, COA5, C10orf90, ADARB2, PDLIM2, SPATA2, C1orf122, TMEM106B, ANLN, SLC39A5, LMNA

Transcription factor: ZNF189 (zinc finger protein 189)
